# ribonucleoprotein complex localization (GO:0071166)

Organism: Homo sapiens
Source: miEAA, GO Annotations indirect mature

microRNAs (3):
- hsa-miR-193b-3p
- hsa-miR-383-3p
- hsa-miR-484
